Ncoa3 (nuclear receptor coactivator 3)
Mus musculus, TFLink, small-scale evidence

Targets (9):
- Clock (clock circadian regulator): inferred by curator [TRRUST]; PMID 29087512, 14645221
- Igfbp3 (insulin-like growth factor binding protein 3): inferred by curator [TRRUST]; PMID 18212051, 29087512
- Klf4 (Kruppel-like transcription factor 4 (gut)): chromatin immunoprecipitation assay, inferred by curator [GTRD, TRRUST]; PMID 24115386, 29087512, 27924024
- Nanog (Nanog homeobox): inferred by curator [TRRUST]; PMID 24115386, 29087512
- Nfkbia (nuclear factor of kappa light polypeptide gene enhancer in B cells inhibitor, alpha): chromatin immunoprecipitation assay, inferred by curator [GTRD, TRRUST]; PMID 15811852, 29087512, 27924024
- Npas2 (neuronal PAS domain protein 2): inferred by curator [TRRUST]; PMID 29087512, 14645221
- Nr0b1 (nuclear receptor subfamily 0, group B, member 1): inferred by curator [TRRUST]; PMID 24115386, 29087512
- Pparg (peroxisome proliferator activated receptor gamma): inferred by curator [TRRUST]; PMID 17098861, 29087512
- Tbx3 (T-box 3): chromatin immunoprecipitation assay, inferred by curator [GTRD, TRRUST]; PMID 24115386, 29087512, 27924024
